Organism: Homo sapiens
Source: miEAA, NPInter mature

microRNAs (37):
hsa-miR-1229-3p hsa-miR-1258 hsa-miR-1276 hsa-miR-1323 hsa-miR-142-3p hsa-miR-1537-3p hsa-miR-181a-2-3p hsa-miR-186-3p hsa-miR-193b-3p hsa-miR-200a-3p hsa-miR-202-3p hsa-miR-25-3p hsa-miR-30b-3p hsa-miR-3148 hsa-miR-3170 hsa-miR-3173-3p hsa-miR-32-3p hsa-miR-320a-3p hsa-miR-320b hsa-miR-320c hsa-miR-320d hsa-miR-363-3p hsa-miR-367-3p hsa-miR-412-3p hsa-miR-4255
hsa-miR-4266 hsa-miR-4282 hsa-miR-4286 hsa-miR-4323 hsa-miR-4429 hsa-miR-495-3p hsa-miR-548c-3p hsa-miR-548d-3p hsa-miR-5688 hsa-miR-766-3p hsa-miR-92a-1-5p hsa-miR-92b-3p

microRNA set: DAG1
